Organism: Mus musculus
Source: MSigDB 2026.2.Mm, GO biological process

Members (149):
- 4930438A08Rik (RIKEN cDNA 4930438A08 gene)
- Ager (advanced glycosylation end product-specific receptor)
- Ahr (aryl-hydrocarbon receptor)
- Aire (autoimmune regulator)
- Arg1 (arginase, liver)
- Arid5a (AT-rich interaction domain 5A)
- Azgp1 (alpha-2-glycoprotein 1, zinc)
- B2m (beta-2 microglobulin)
- Btla (B and T lymphocyte associated)
- C4bp (complement component 4 binding protein)
- Ccr2 (C-C motif chemokine receptor 2)
- Cd1d1 (CD1d1 antigen)
- Cd24a (CD24a antigen)
- Cd274 (CD274 antigen)
- Cd46 (CD46 antigen, complement regulatory protein)
- Cd55 (CD55 molecule, decay accelerating factor for complement)
- Cd55b (CD55 molecule, decay accelerating factor for complement B)
- Cd7 (CD7 antigen)
- Cd70 (CD70 antigen)
- Cd80 (CD80 antigen)
- Cd81 (CD81 antigen)
- Cd8a (CD8 subunit alpha)
- Ceacam1 (CEA cell adhesion molecule 1)
- Clec4g (C-type lectin domain family 4, member g)
- Cr1l (complement C3b/C4b receptor 1 like)
- Cr2 (complement receptor 2)
- Ctsc (cathepsin C)
- Ctsh (cathepsin H)
- Cyrib (CYFIP related Rac1 interactor B)
- Dennd1b (DENN domain containing 1B)
- Dpp4 (dipeptidylpeptidase 4)
- Dusp22 (dual specificity phosphatase 22)
- Ebag9 (estrogen receptor-binding fragment-associated gene 9)
- Emp2 (epithelial membrane protein 2)
- Ephb6 (Eph receptor B6)
- Fadd (Fas associated via death domain)
- Fbxo38 (F-box protein 38)
- Foxp3 (forkhead box P3)
- Fut7 (fucosyltransferase 7)
- Fzd5 (frizzled class receptor 5)
- Gata3 (GATA binding protein 3)
- Gfus (GDP-L-fucose synthase)
- Gzmb (granzyme B)
- Gzmm (granzyme M (lymphocyte met-ase 1))
- H2-D1 (histocompatibility 2, D region locus 1)
- H2-K1 (histocompatibility 2, K1, K region)
- H2-M1 (histocompatibility 2, M region locus 1)
- H2-M10.1 (histocompatibility 2, M region locus 10.1)
- H2-M11 (histocompatibility 2, M region locus 11)
- H2-M2 (histocompatibility 2, M region locus 2)
- H2-M3 (histocompatibility 2, M region locus 3)
- H2-M9 (histocompatibility 2, M region locus 9)
- H2-Q10 (histocompatibility 2, Q region locus 10)
- H2-Q6 (histocompatibility 2, Q region locus 6)
- H2-Q7 (histocompatibility 2, Q region locus 7)
- H2-T23 (histocompatibility 2, T region locus 23)
- H2-T24 (histocompatibility 2, T region locus 24)
- H2-T3 (histocompatibility 2, T region locus 3)
- H60b (histocompatibility 60b)
- H60c (histocompatibility 60c)
- Hfe (homeostatic iron regulator)
- Hmgb1 (high mobility group box 1)
- Hprt1 (hypoxanthine phosphoribosyltransferase 1)
- Hspa8 (heat shock protein family A (Hsp70) member 8)
- Hspd1 (heat shock protein 1 (chaperonin))
- Icam1 (intercellular adhesion molecule 1)
- Ifnb1 (interferon beta 1, fibroblast)
- Ifng (interferon gamma)
- Il12a (interleukin 12a)
- Il12b (interleukin 12b)
- Il18 (interleukin 18)
- Il18r1 (interleukin 18 receptor 1)
- Il1b (interleukin 1 beta)
- Il1r1 (interleukin 1 receptor, type I)
- Il20rb (interleukin 20 receptor beta)
- Il23a (interleukin 23, alpha subunit p19)
- Il4 (interleukin 4)
- Il4i1 (interleukin 4 induced 1)
- Il6 (interleukin 6)
- Il7r (interleukin 7 receptor)
- Jag1 (jagged 1)
- Kdm5d (lysine demethylase 5D)
- Klhl22 (kelch-like 22)
- Klrd1 (killer cell lectin-like receptor, subfamily D, member 1)
- Lag3 (lymphocyte-activation gene 3)
- Lao1 (L-amino acid oxidase 1)
- Lyst (lysosomal trafficking regulator)
- Malt1 (MALT1 paracaspase)
- Map3k7 (mitogen-activated protein kinase kinase kinase 7)
- Mapk3 (mitogen-activated protein kinase 3)
- Mr1 (major histocompatibility complex, class I-related)
- Muc4 (mucin 4)
- Myo1g (myosin IG)
- Nckap1l (NCK associated protein 1 like)
- Nectin2 (nectin cell adhesion molecule 2)
- Nfkbiz (nuclear factor of kappa light polypeptide gene enhancer in B cells inhibitor, zeta)
- Nlrp3 (NLR family, pyrin domain containing 3)
- Nmu (neuromedin U)
- Nmur1 (neuromedin U receptor 1)
- Nod2 (nucleotide-binding oligomerization domain containing 2)
- P2rx7 (purinergic receptor P2X, ligand-gated ion channel, 7)
- Pdcd1 (programmed cell death 1)
- Pnp (purine-nucleoside phosphorylase)
- Ppp3cb (protein phosphatase 3, catalytic subunit, beta isoform)
- Prf1 (perforin 1 (pore forming protein))
- Prkaa1 (protein kinase, AMP-activated, alpha 1 catalytic subunit)
- Prkcz (protein kinase C, zeta)
- Ptprc (protein tyrosine phosphatase receptor type C)
- Pvr (poliovirus receptor)
- Rab27a (RAB27A, member RAS oncogene family)
- Raet1d (retinoic acid early transcript delta)
- Raet1e (retinoic acid early transcript 1E)
- Rftn1 (raftlin lipid raft linker 1)
- Ripk3 (receptor-interacting serine-threonine kinase 3)
- Rsad2 (radical S-adenosyl methionine domain containing 2)
- Sash3 (SAM and SH3 domain containing 3)
- Sectm1a (secreted and transmembrane 1A)
- Sectm1b (secreted and transmembrane 1B)
- Serpinb9 (serine (or cysteine) peptidase inhibitor, clade B, member 9)
- Serpinb9b (serine (or cysteine) peptidase inhibitor, clade B, member 9b)
- Slamf1 (signaling lymphocytic activation molecule family member 1)
- Slc22a13 (solute carrier family 22 (organic cation transporter), member 13)
- Slfn2 (schlafen 2)
- Smad7 (SMAD family member 7)
- Snap23 (synaptosomal-associated protein 23)
- Spn (sialophorin)
- Stx11 (syntaxin 11)
- Stx7 (syntaxin 7)
- Stxbp2 (syntaxin binding protein 2)
- Tap2 (transporter 2, ATP-binding cassette, sub-family B (MDR/TAP))
- Tbx21 (T-box 21)
- Tnfrsf14 (tumor necrosis factor receptor superfamily, member 14 (herpesvirus entry mediator))
- Tnfrsf1b (tumor necrosis factor receptor superfamily, member 1b)
- Tnfsf4 (tumor necrosis factor (ligand) superfamily, member 4)
- Traf2 (TNF receptor-associated factor 2)
- Traf6 (TNF receptor-associated factor 6)
- Treml4 (triggering receptor expressed on myeloid cells-like 4)
- Trex1 (three prime repair exonuclease 1)
- Trpm4 (transient receptor potential cation channel, subfamily M, member 4)
- Ufl1 (UFM1 specific ligase 1)
- Usp5 (ubiquitin specific peptidase 5 (isopeptidase T))
- Vamp8 (vesicle-associated membrane protein 8)
- Vsir (V-set immunoregulatory receptor)
- Was (Wiskott-Aldrich syndrome)
- Xcl1 (chemokine (C motif) ligand 1)
- Ywhag (tyrosine 3-monooxygenase/tryptophan 5-monooxygenase activation protein, gamma polypeptide)
- Zbtb1 (zinc finger and BTB domain containing 1)
- Zp3 (zona pellucida glycoprotein 3)
- Zp3r (zona pellucida 3 receptor)

Gene set: GOBP_T_CELL_MEDIATED_IMMUNITY
T cell mediated immunity
Exact source: GO:0002456
